cellular response to diterpene
Dictyostelium discoideum, Gene Ontology annotations

Any process that results in a change in state or activity of a cell (in terms of movement, secretion, enzyme production, gene expression, etc.) as a result of a diterpene stimulus.

Identifier: GO:1904630
Parent terms: is a cellular response to lipid; is a response to diterpene
Aspect: biological process
Evidence codes: IEA electronic annotation; IGI genetic interaction; IMP mutant phenotype

Genes annotated directly (5):
- DDB_G0279427 (sestrin-like protein): acts upstream of or within, IMP PMID:37202382
- DDB_G0280527 (RapGAP/RanGAP domain-containing protein): acts upstream of or within, IMP PMID:37202382
- pkbA (AKT family protein kinase): acts upstream of or within, IGI with pkgB PMID:37202382 | involved in, IEA
- pkgB (SGK family protein kinase): acts upstream of or within, IGI with pkbA PMID:37202382 | involved in, IEA
- snfA (AMP-activated protein kinase alpha subunit): acts upstream of or within, IMP PMID:37202382
